# familial hemiplegic migraine 1

Organism: Homo sapiens
Source: Alliance of Genome Resources disease annotations
Evidence codes: IAGP association of genotype and phenotype; IEA electronic annotation

A familial hemiplegic migraine that is commonly associated with cerebellar degeneration and has material basis in heterozygous mutation in CACNA1A on 19p13.

Associated genes (3):
- CACNA1A (calcium voltage-gated channel subunit alpha1 A): implicated via orthology, IEA based on cac (Dme) | implicated, IAGP
- CACNA1E (calcium voltage-gated channel subunit alpha1 E): implicated via orthology, IEA based on cac (Dme)
- CACNA1B (calcium voltage-gated channel subunit alpha1 B): implicated via orthology, IEA based on cac (Dme)

Identifier: DOID:0111181
Synonyms: familial hemiplegic migraine 1 with progressive cerebellar ataxia; familial hemiplegic migraine1 with progressive cerebellar ataxia; Familial Hemiplegic Migraine, Type 1; FHM; FHM1; MHP1
Parent terms: is a cerebellar ataxia; is a familial hemiplegic migraine
